# layer II of area 35c

Organism: Homo sapiens
Source: Harmonizome dataset Allen Brain Atlas Prenatal Human Brain Tissue Gene Expression Profiles
Set type: tissue
Association: gene-tissue associations by differential expression of gene across tissues
Measurement: gene expression by microarray

High expression (1637):
C3orf62, OCIAD2, TMEM203, CALHM3, HOGA1, BABAM1, MZF1, GMNC, OR10Q1, FAM90A1, LOC100130815, LOC171391, MTMR8, DPP9, CPS1, PPP3R2, WIPI2, RBFOX2, FIS1, EXOSC7, TIMM22, MRM2, OR6V1, NPLOC4, RAF1,
GPAT4, VDAC3, PCDHGB6, RER1, ACTL7A, JOSD1, TRMT1, SRMS, OR1N1, PRMT2, RIPK3, SLC25A42, COX7A2L, RNF113A, AMZ2, DDOST, TTPA, GPN1, NSG2, SPMIP4, ATP5F1B, OR2T33, TNFSF11, EIF4A1P6, ACTR5,
CHIA, YKT6, MDH2, LINC00667, SDHAF1, SARS1, TUBB, WDR82, SAMM50, LENG1, LIMK2, OR11H6, ZNF622, IFIT3, PRELID1P1, TRAPPC14, C17orf100, SH2D1A, TRAF4, DTX2P1-UPK3BP1-PMS2P11, GRPEL1, KANSL2, RBFA, NDUFV1, SERP2,
XPC, HSDL1, MTFR1, ADAMDEC1, TBC1D14, RIOK1, DHX57, NKPD1, RAB24, KIAA0930, EIF3L, EIF4A1, TMEM86A, KLHL22, SDHAF2, DPP3, OVCA2, LETMD1, PBDC1, PPM1G, RPP30, PANK4, CNOT10, CNDP2, IMP3,
CCT7, PSMC3, FGF16, PIGS, MRFAP1L1, COPS3, DCTN2, MTFR1L, CENPB, ARMCX6, PSMA5, UCK2, PTCD1, LINC01114, HSP90AB1, SMG5, USP22, LTAP1, NARF, THOC3, TUFM, HCRTR1, SLC25A11, SEC13, PGBD5,
ATP9A, CBLN4, LAMTOR1, POLR1E, EGLN2, LIN54, MRPS21, TSC22D1, ADSL, ZNF239, BEX4, TSFM, SPATS2, UBAC2, ERGIC3, SDHAP1, SLC12A6, KEAP1, NOL12, AMPD2, B4GALT3, SHOC2, ZNF282, SDHA, ATP5F1A,
SPAG7, SLC16A14, ARFRP1, DCLK3, PLEKHJ1, MRPL45, PGD, FAM223A, TMEM198, EIF3C, PORCN, VPS26A, CHMP7, OR2G6, EIF2B5, RGS14, MOCS3, PSMC5, PSMC1P9, RIC8A, ODC1, MEPE, TNP2, SARAF, ARHGAP10,
C1orf216, NIPA2, MRPL9, LRFN4, CHLSN, YY1AP1, VMA22, NME1, CLPTM1L, MTMR12, RAC1, RPUSD4, SAP30BP, RMND5B, PITHD1, LYPD4, CUEDC2, SURF2, CHRNG, ARPC5, TERF2IP, APMAP, ZNF23, EIF3I, RPL15,
PICK1, NGRN, KRTAP21-2, REXO1L1P, GADD45GIP1, GDF9, THRB, PLXNB3, BRK1, PRG3, VSIG2, ADCY6, AXIN1, RTN4IP1, LINC01341, BMS1P4, MRFAP1, XKR7, NARS2, P2RY8, LMAN2L, PSD4, TRAK1, PRKG2, ZNF570,
FAM221B, SLCO4A1, STX18, PFKM, FIBP, PSMB5, CRK, MYL12B, DDX5, WDR13, NEDD8, TMEM186, LOC100133299, TSPAN13, ABCF1, ACKR4, PAX8-AS1, MC5R, CFDP1, ZNF554, TCEAL3, TRNAU1AP, PRKAG1, TOR1B, SPINT2,
MRPL18, PMS2P4, SNU13, C1orf74, RPLP0P2, TIMM23, ANAPC7, DDX41, SEPHS2, SAE1, HAX1, LMTK2, EEFSEC, REDIC1, PAPSS1, QSOX1, IFFO2, SPTLC3, IST1, HTRA2, ZFP14, EIF4A1P4, PMS2, CDC123, POTEM,
DBNL, NF2, PISD, ARRB1, AP4B1, SMS, GPX1, STX4, HEBP2, MRRF, HSPA8, GOLGA2P10, ARF5, DHRS13, SSX2B, EXOC3, NDUFAF5, CNRIP1, EIPR1, TTI1, WWP2, EIF4B, ZNRF1, GMDS, SAT2,
EGLN1, AKAP9, PIK3R2, LSM4, TBC1D22B, SLC25A14, ST20, NUDC, CD2BP2, SSRP1, GOLM2, GNB2, ZNF792, GNAT2, NUTF2, NT5C3B, C3orf52, YY1, DUOX1, APEX1, TRIM27, SLBP, BLTP2, TAF11, CDK5,
NCBP2AS2, SEMA4A, PRPF6, CCDC12, TLCD3B, HPD, APBA2, GNB5, MGC2889, PWP1, GSS, CSGALNACT2, SURF1, AGPAT1, ACSM5, JPT1, DGCR5, FKBPL, FYN, PDCD2L, RNF17, PMVK, NUBP2, OR13C8, PLAC8L1,
PAK1, EEF1A1P12, ATP1A3, RIMS4, CHCHD4, MPP2, BOD1, OXA1L, PSMB7, ZDHHC13, SLC12A3, CCDC51, LOC407835, KARS1, SLC26A9, STUB1, ENC1, HIF1AN, TPM3P9, PMPCA, LOC402644, PLD6, SUN3, LOC729317, OR6W1P,
ERICH6, MUL1, COX4I1, STARD7, FLJ42393, TMEM9, SMPDL3B, LZTS1, CPA6, DNAJC28, NEURL4, FAM226A, MANBAL, LOC220729, PIGG, KBTBD4, MARCKSL1, SUCLG1, SNRPA1, UMODL1, TMED2, TYW2, LYZL1, ZNF34, TSPAN8,
ARHGEF10L, MRPL27, BYSL, PDXP, GPATCH1, TMCC1, SLC52A2, PSMC2, VWA5B2, WWTR1-AS1, FEZ1, PGRMC1, HIKESHI, EIF4G1, PPP1R2B, REX1BD, AP2M1, COQ10B, TRAP1, EI24, BLVRA, NAGK, BID, TBCD, LAMTOR5,
DNAJA1, DNER, LTO1, SV2A, SUGP1, LINC00615, CD200, ZGRF1, C9orf78, SLC30A2, PSMD13, ITPA, CLPP, NT5C2, APLP1, SYT13, TIMM17A, PEPD, MAPK8IP3, FRK, ZSCAN18, TNPO3, ITGAM, HERC2, TUBGCP2,
PRMT6, PCBP1, COA7, ERN2, MRPS9, IFT52, SRSF9, COLEC10, LOC391722, NTMT1, CCAR2, PMS2P5, AKAP1, EPS8L3, RNASEH1, SF3B2, NSUN2, TDRD10, DUSP29, IFNA16, GAMT, SLC25A4, RAB1A, TCP1, RBM8A,
UBE2Q2, HPF1, FBXO21, RPL4, LOC389705, ECHS1, OR6C74, SLC25A21-AS1, TSHR, ANO7, YY1P2, AZIN1, STARD3, TNFRSF21, SLC25A28, QARS, DDX56, ZNF32, CUL1, UBAC1, TTF1, MTOR, OR52N5, NECAP1, PTP4A2,
DDX4, CRMP1, UGT1A9, SLC35B4, HSPA6, CLDN6, S100A3, AIP, FLOT1, EIF2B2, TOMM40, MYCL, COL9A2, ATPAF1, ATP1A1, GATC, HAS2, CSDE1, SQSTM1, PSMD7, PRR3, ATP1A4, KLHL23, PCMT1, PCAT4,
METAP1, FTSJ3, CORO1A, FOXB1, NDEL1, LOC647030, ATG101, WDR46, PIGU, EIF2B1, TAGLN3, IMP4, TWF2, TSC22D3, ANAPC11, NADK, BOD1L2, PABPN1, SLC16A11, BACE1, MAGEF1, FN3K, GTF2E2, FABP12, DPYD,
POGLUT3, TMEM101, PSEN1, NSDHL, SLC35A5, FAM241B, CMPK2, BAG5, FRMD4B, RNF34, DMRT1, PSMD9, DNAJC9, BRF1, HARS2, LOC643997, AKR1B1, PGS1, SKIC8, CACNA2D1, REG3A, TSR3, TOMM40L, ASRGL1, PPP2R2D,
PRDX5, RNF24, EWSR1, SLC41A3, XRN2, FARSB, EID2, CCT5, TEDC1, GART, GALNT2, NCS1, SEC61A2, ATP6V1F, THBS1, TMEM9B, GPR151, SNX9, USP4, ZNF768, MAGED4B, BATF3, MTCH1, ERCC5, NSG1,
BRDT, DCTPP1, CCT3, DOCK1, AHNAK2, LONP1, CPSF4L, RTN1, SNX22, LOC728327, UBE2V2, TBC1D28, EBNA1BP2, MSANTD3, DAGLB, SUGT1P1, TRMT61B, CHMP6, ERC1, LRRC3, STMN4, CYB5R2, FAM220A, DCAF1, LOC728024,
ETFA, PPIAP31, ST3GAL6, B3GALT6, RHOT1, NDUFA9, MFAP3L, PALB2, PLPP6, COG8, GPHRB, DHCR7, CLP1, CHID1, RIC3, ENOX1, AP4M1, TOR3A, RRP12, GTF2IRD1, SNRNP70, GSDME, ZCCHC17, LOC100288929, HARBI1,
LEUTX, CEP63, FLCN, CERS5, CYB5B, ADCK2, GET3, TMEM183A, MRAS, RPSAP15, MORF4L2, IDH1, RUNDC3A, POLR2B, NUDT14, GFUS, ZNF821, DRAP1, PROSER2, PARP16, PLXNA2, CHN1, SOSTDC1, TMEM217, TCERG1,
TCP1P3, HNRNPA2B1, CAMK2B, IGSF3, TMEM121B, SLC66A2, DIABLO, INO80E, KCNK2, SMPD2, TRUB2, MPHOSPH10, DDB1, ARL16, ARL9, FH, SUGP2, CRYZL1, FSD1L, POTEKP, HGSNAT, PRXL2A, CNKSR2, ZNF77, CYP4F12,
ATXN10, LOC400750, RNASE13, ZNF7, DRG1, KRT19, ZNF513, LOC100130331, TWNK, ISCU, ELP6, TXNRD2, ZNF713, CTPS1, UFD1, GOT2, CNOT8, TRIM55, SH3YL1, DHX9, TSPYL1, RPSAP9, BCL7B, KLC1, SUMO1,
ADAMTS8, DGKK, DEGS2, CLK2, VPS45, DDX43, IQCF2, WDR6, SLC6A19, FSD1, AHSA1, PSORS1C1, MOCS2, FASTKD4, GLOD4, PRMT5, TOMM70, EXOC2, MPZL2, RPUSD2, COMMD7, PFKL, DNAJC7, TMEFF1, CLDN25,
KRTAP10-11, VPS26C, CYP11A1, ZMYND19, ZNF564, CYP11B2, TADA1, TCEAL6, CYB5D2, LINC00479, TAF6L, CCM2, PREB, PSPC1, SLC35H1, ECSIT, NAPB, POP7, NOP2, DTNBP1, CDC7, ALDH2, ENDOV, TXNL1, FHIP2A,
RIPPLY3, OR5M3, SMYD3, NCBP3, PPP1R7, HAS1, OR2AK2, PHKG2, MBTPS1, FJX1, PSMD6, GLYAT, HARS1, NELL2, SSNA1, PPP2R5D, SESN1, PSAP, CDKN2A-AS1, POLR3K, MKRN3, ARMCX1, VTI1B, RNPS1P1, DYM,
TBC1D7, ACSL1, CPOX, RBM19, SEMA3F, BECN1, KREMEN1, MGAT4B, B4GALNT2, HABP4, RNF5P1, PSMD2, TM2D2, DDX23, DUSP11, CRISP2, PPIAL4G, EXOG, TKT, IFFO1, AP1M1, PRPSAP2, USP20, MORF4, TMC1,
ANKLE2, ZDHHC5, B3GAT3, EIF3LP3, ANKRD6, VCP, NKIRAS1, MAP7D1, GLYR1, ZNF669, FAM167A-AS1, SARS2, POTEI, XXYLT1, YARS1, HNRNPKP3, PAQR4, FECH, TRIB3, ARF6, FHDC1, PCDHB11, GAFA3, KPNA3, NOP16,
DMAP1, COLGALT1, NDUFB5, NSMCE3, YRDC, KCNF1, SLC27A2, LOC645195, KRTAP20-1, SORBS3, TTLL1, COQ2, CHD5, GPR161, ERI3, PDRG1, IFT122, WDR53, RBMXL3, ST3GAL4, PHPT1, KRTAP19-6, PMS2P1, CCDC122, NICN1,
UQCRC1, SDF2, APBA1, FAM89B, LOC728533, SNAP47, REXO4, TACC2, SLCO1B1, NR2F6, AHCY, AVL9, EDC3, PNMA1, NUDT3, SNAPC3, TTC1, PRPF4, ESRP1, EBAG9, FAM20C, PRRC2B, LOC100294033, NGDN, FHL1,
ARFIP2, EARS2, ALG1L1P, PABPC4, FAAH, SEPHS1P1, STYXL1, RAD51D, CDK10, NANS, OR2W3, RNF20, NANOGNB, UQCRC2, RHBG, NR1I2, OR52E2, SLC25A30, ANKMY2, MRNIP, CHKB, KRTAP4-3, FAM95C, INO80, SAFB2,
KRTAP19-1, KLHL35, SLC1A1, IGF2R, EIF4BP3, DNAJA2, VMP1, CCL28, MYL6, TRIR, ZNF146, NCOR1, NDUFS2, LOC100288315, SMARCA4, ZMAT2, SACK1F, FOXO3, AKAP8L, GRAP2, METTL13, ZBTB37, ZCWPW1, TCF25, MGAT2,
AFG3L2, LINC00652, RUVBL2, RRN3, USP19, PASK, BRF2, PTGES3, LCMT1, LARP6, CTNNA2, CCNB1IP1, ZNF514, FAM120B, C17orf75, C22orf31, FAM50A, SNIP1, RCC1L, POLB, CCDC61, PIANP, RNF7, POM121B, SPG21,
PRRG3, PPP5C, FSAF1, SLC19A2, VPS28, DNAJC11, GARS1, CDKN2AIP, TMC2, CBLL2, CLK2P1, SIRT4, EFNB2, LINC00907, FHOD3, TNFAIP1, SPATA9, UTP4, FAM114A2, MTX2, MRM3, HERC1, TAF15, ADSS2, FBXO22,
ACAA1, TPM3, GSTP1, PSMC1P4, CTU2, STK32C, ZNF30, PAIP1, RAB3IL1, PHB1, GNAL, MTRES1, EIF3IP1, YPEL1, NOM1, DMTN, TUBBP6, GNPAT, TMEM161A, TRIM3, BRIP1, PLEKHG5, HADHA, CXADRP3, GGT6,
IARS1, CSNK1E, ACOXL, OR1F1, TECPR1, GTF3C5, SAMHD1, TAOK3, RUVBL1, MEIS3, ANKRD13C-DT, OR1G1, WDR54, DNAJC2, RPS3, AP2A2, OR4M1, ZC3H15, CCZ1B, TIGD7, SELE, FARSA, CEP72, PA2G4, RNF8,
SPIN1, CBLB, KBTBD7, ARPC1A, UNC45B, ATP6V1H, MARK3, RPP25, USP46, PABPC3, HACL2, SIRT7, RPS4Y1, THUMPD3, GORASP2, MAPKAPK5, PCYT2, PEX16, MRPL24, EIF2B4, DNAJB9, CNOT9, EXD2, MRPL3, MED10,
ZBED1, ZFTRAF1, PIH1D1, TMEM63A, CD83, RRP1, ACOT6, GET1, TXN2, NOP56, SNX29, CLTB, SUCLA2, PLA2G2E, HDHD3, TOP1P1, PLOD3, LOC387820, ZNF830, PHF23, POMK, TMEFF2, BPNT2, LOC729839, DSTNP3,
C14orf119, LDOC1, POLL, MGC72080, MATCAP1, FDPS, PANK2, PITPNB, HAPLN2, SNRNP35, HMOX2, ACAD9, TSHB, IQSEC3, PPP1R21, ILF2, NTHL1, PSMD3, MRPS2, CREB3, TCEANC, CNST, TBL2, SELENOT, PRKDC,
TUBB4A, PAF1, COTL1, DNAJA3, DGUOK, XTBD1, BRCC3, ANAPC13, NT5DC2, TMEM18, SCO2, NAA40, SOCS4, RAP1A, TXNL4A, MGAT4D, SPRR3, THOC5, ASAH1, GMPR2, CEP170P1, LUC7L, UTP18, TMEM250, SKP1,
NCOR1P1, IL12RB2, ATRIP, KTI12, SLC6A16, ATP5MC3, NFKBIL1, OR1L6, ZBTB17, NDUFAF6, FBXW2, MRGBP, MRPL49, DYDC1, CPNE1, VMA12, TVP23C, OR2L2, ANKRD42, PANK1, PIGX, ACTR1A, BMS1, TBC1D30, SAC3D1,
LOC344382, KDF1, TM7SF2, VPS33B, LRP5, EXD3, CCL25, PTPRO, GLE1, CATSPERG, SH3BP5L, FNDC10, RPS4Y2, S100A5, ERCC3, ZFYVE27, TOR1A, ME2, PITRM1, VKORC1L1, NEXN-AS1, TXNDC16, DECR2, ANKZF1, GRID1,
MRPL34, SPMIP9, TIPRL, RRP7A, ITGB1BP1, ACKR2, HES2, ZPR1, C10orf71, AKR1A1, FAM161B, SSH2, LOC642661, SCAF4, PCSK1N, ILF3-DT, FAM32A, EIF4H, FKBP9P1, TMEM53, ARMC10, KDM1A, POF1B, RPGRIP1, NPM1P39,
LOC401052, HNRNPA1P35, ADD1, TNFRSF17, NMNAT2, OR10J5, PAWR, EID1, AMDHD2, NPCDR1, HNRNPAB, KLHL7, SLC27A4, ARRDC1, SCG5, SLC38A10, CRAT, MPND, ZSCAN16, DGAT2, TOLLIP, PRDX2, GLS2, NTRK3, XPNPEP1,
NFRKB, NEIL2, VCPKMT, CLPTM1, CCNC, NSUN6, SPATA31C1, SLC35B3, SLC61A1, ACTG1, CXADR, GOLGA7, ANKRD17, NOAZFP, EEF2, ZNF181, MFAP3, AAGAB, UHMK1, DDX25, RCOR2, FBXL2, ACTR1B, VPS16, DHX33,
MAP2K2, R3HCC1, LOC339352, UPF2, MTMR14, PNKP, MCF2L-AS1, PSD, DAP3, CIAO1, HNRNPA1P12, PDZD7, NPRL2, PMS2P9, PEX5, UBA5, CANT1, BOK, RSL1D1, ABCF2, MYOM2, COQ3, INTS15, LARS2, BRD9,
SH2D3C, GOLGA3, PASD1, RAB40B, TNFRSF10B, NEURL2, TPCN2, GPN3, PUF60, GNL2, PSMA2, PCBP4, ACAD8, RRAGD, DDX19B, F12, AIFM1, GSTA4, HSPA5, SSU72, MYL9, WDR25, TMEM207, CLTA, MYG1,
MARS2, LENG8, NDUFA10, TTC28, AATF, ZNF74, CZIB, WDR83, ETF1, TACSTD2, NFKBIE, ATP6AP1, FMNL1, CKAP4, CSTPP1, NAA38, MICALL1, CETN2, RBL2, ZNF639, BUD31, ACADL, AP3B2, ARL10, CPT1C,
TFPT, SDHB, RBM26, MAGEC3, VDAC1, BMERB1, ROBO1, C12orf43, CDK20, TBC1D9, DDX42, C1orf115, ZNF366, WDR48, TRIM31, CHMP2A, MYD88, TMEM177, RALB, MADD, FGF13, PLCL2, MRPS30, LIG3, NUDT9,
TEKT5, SORL1, PSTPIP2, SLC6A15, SPIRE2, LOC644563, OR2AG1, KCNJ11, ARMC1, TSPAN17, KRTAP10-1, TRAF3, EBF2, FBXO45, MANF, EIF3F, MORF4L1, IP6K2, TCEAL4, ILKAP, LOC124685, ENO1, LOC100287869, SRM, NCOA1,
RDH11, ARSB, EPHX4, DEAF1, PACC1, ERLEC1, TXNDC15, GRAMD1A, HDHD5, PROC, AQP9, APBB3, LLGL2, KANSL1L, CNBD2, TLR9, BRAP, SRP68, MAPRE1, RTL5, MORN4, TGFA, SH3BP5, TALDO1, NBPF4,
C10orf88, CKB, SNRPB, MACIR, RAB5IF, GPR176, PYGB, TFIP11, KLHL6, RABEPK, VBP1, BCR, DNTTIP1, ZNF835, MED24, R3HDM1, EDEM2, MRPL28, CATSPERE, EPCIP, TMEM185A, ARHGEF9, CCT2, DTNB, F11R,
IDH3G, CMAS, LOC100133211, GAR1, AGAP3, LINC00526, RPSAP52, MTMR3, C1QBP, CNPPD1, RPL7L1, CAPN1, NSFL1C, NCOA4, RHBDD2, DKC1, COPS5, DUSP4, F11, MEGF9, CSNK1A1P1, CHODL, GOSR1, ARMC9, AP3D1,
TMEM115, CBY1, DOLK, ZNF407, TENM4, DMXL2, RNF185, TMEM94, SNF8, PPP4R1, URM1, COIL, PHYHIP, STYK1, KCTD14, MTFP1, TSG101, BAIAP2L1, LOC100288911, HPSE, BZW1, LOC284825, LSM14B, INHBC, FAAP100,
EXT2, PPCS, ALKAL2, SLC35D4, ZNF2, EYS, CYBC1, MCRIP1, TIMM13, ZBTB8B, MYOC, ZSWIM7, STAU1, ADCK5, ZNF839, BRD3, SLC25A17, ELOC, DLK2, PRKAB2, GPX1P1, WBP1L, TRIM7, LOC729313, TMEM35A,
POLR1A, KRTAP3-3, MKRN1, TUBA1C, ASCL1, RNF5, KBTBD6, QTRT1, SUN2, UBE2J2, LOC100131943, DLL3, TUBB8, PI4KB, ACKR5, GGCT, FRMD3, FIP1L1, PGLS, SCNN1G, METTL2A, ZNF512, PTGES2, DOK4, LCMT2,
DOP1B, ATIC, SH2D4A, KHDRBS2, SLED1, TBR1, AAR2, BTRC, ELOVL5, LAMP3, PINK1, SLC9A7, L2HGDH, ASB13, CLVS1, LOC401777, REC8, HENMT1, SLC33A2, HK1, ZNF485, ASIP, NR2F2-AS1, BUD23, HLA-DQA1,
CUEDC1, FAM20A, ZMYND8, SLC25A1, C19orf73, PSMA4, OXCT2, LOXL3, MTHFD2, SUMO1P1, BPHL, JMJD4, ZC3H18, GPATCH3, KCTD5, TPI1, MIEN1, NLGN3, CPN2, STXBP1, LINC00588, PTPN1, AADACL4, P3H4, RTL8C,
MKRN2, APEH, EFTUD2, TMCO2, SMKR1, INSYN2A, CYSLTR1, TAFA2, PTPRN2, PRKN, UBQLN4, MAP3K19, CHST8, SCN4A, CACNG7, LOC100288788, USP5, CASTOR3P, PMM1, KLRC1, ALX4, CCDC117, KAT5, SHTN1, CLIC6,
RPL8, DALRD3, UBE4B, HSD17B4, GAN, ADAM2, ACLY, PPA1, WDR70, FAM156A, RAET1E, MMAB
